GO term: negative regulation of calcium-independent cell-cell adhesion
Species: Candida albicans SC5314
Database: Gene Ontology annotations
Description: Any process that stops, prevents, or reduces the frequency, rate or extent of calcium-independent cell-cell adhesion.
Identifier: GO:0051042
Synonyms: down regulation of calcium-independent cell-cell adhesion; down-regulation of calcium-independent cell-cell adhesion; downregulation of calcium-independent cell-cell adhesion
Parent terms: is a negative regulation of cell-cell adhesion; is a regulation of calcium-independent cell-cell adhesion
Regulates: negatively regulates calcium-independent cell-cell adhesion
Aspect: biological process
Evidence codes: IMP mutant phenotype

Genes annotated directly (1):
- CHK1 (Chk1p): acts upstream of or within, IMP PMID:10411270
